Organism: Mus musculus
Source: miEAA, MNDR mature

microRNAs (1):
mmu-miR-21a-5p

microRNA set: Sinusoidal endothelial dysfunction
